Organism: Mus musculus
Source: Alliance of Genome Resources disease annotations
Evidence codes: IEA electronic annotation; TAS traceable author statement

Associated genes (1):
- Plekhm1 (pleckstrin homology and RUN domain containing M1): implicated, TAS (Plekhm1<tm1.2Hzhao>) PMID:27777970; TAS (Plekhm1<tm1.1Hzhao>) PMID:27777970 | implicated via orthology, IEA based on PLEKHM1 (Hsa)

Disease: autosomal recessive osteopetrosis 6
An osteopetrosis characterized by autosomal recessive inheritance of that has material basis in mutation in the PLEKHM1 gene on chromosome 17q21.31.
Identifier: DOID:0110945
Synonyms: OPTB6; Osteopetrosis, Autosomal Recessive, Intermediate Form
Parent terms: is a autosomal recessive disease; is a osteopetrosis
